Organism: Homo sapiens
Source: Gene Ontology annotations
Aspect: biological process
Evidence codes: IEA electronic annotation

Genes annotated directly (1):
- APCDD1 (APC down-regulated 1): involved in, IEA

GO term: regulation of odontogenesis of dentin-containing tooth
Any process that modulates the frequency, rate or extent of the formation and development of teeth, the hard, bony appendages which are borne on the jaws, or on other bones in the walls of the mouth or pharynx of most vertebrates.
Identifier: GO:0042487
Synonyms: regulation of odontogenesis of dentine-containing teeth; regulation of odontogenesis of dentine-containing tooth
Parent terms: is a regulation of odontogenesis
Regulates: regulates odontogenesis of dentin-containing tooth
